Compound: (R)-AMPA
Species: Homo sapiens
Database: Probes & Drugs

Targets (6):
- FFP: biochemical pActivity 4.1
- GRIA1 (glutamate ionotropic receptor AMPA type subunit 1): biochemical pActivity 4.12
- GRIA2 (glutamate ionotropic receptor AMPA type subunit 2): biochemical pActivity 4.12
- GRIA3 (glutamate ionotropic receptor AMPA type subunit 3): biochemical pActivity 4.12
- GRIA4 (glutamate ionotropic receptor AMPA type subunit 4): biochemical pActivity 4.12
- MAPT (microtubule associated protein tau): biochemical pActivity 5.05
